# 1-alkenyl-2-acylglycerol choline phosphotransferase activity

Organism: Canis lupus familiaris
Source: Gene Ontology annotations
Aspect: molecular function
Evidence codes: IEA electronic annotation

Catalysis of the reaction: 1-alkenyl-2-acylglycerol + CDP-choline = plasmenylcholine + CMP.

Genes annotated directly (1):
- CEPT1 (choline/ethanolamine phosphotransferase 1): enables, IEA

Identifier: GO:0047359
Parent terms: is a phosphotransferase activity, for other substituted phosphate groups
